Organism: Mus musculus
Source: MSigDB 2026.2.Mm, GO cellular component

Members (18):
Col17a1 Emilin1 Emilin2 Emilin3 Lama1 Lama2 Lamb1 Lamb2 Lamc1 Mmrn1 Mmrn2 Nid1 Plau Plaur Tnc Tnn Tnr Vtn

Gene list: GOCC_PROTEIN_COMPLEX_INVOLVED_IN_CELL_MATRIX_ADHESION
protein complex involved in cell-matrix adhesion
Exact source: GO:0098637
